Pathway: Methadone Metabolism Pathway
Species: Homo sapiens
Database: SMPDB, Enrichment Map gene sets
Identifier: SMP0000624

Genes (10):
- CYP2B6 (cytochrome P450 family 2 subfamily B member 6)
- CYP2C19 (cytochrome P450 family 2 subfamily C member 19)
- CYP2C8 (cytochrome P450 family 2 subfamily C member 8)
- CYP2D6 (cytochrome P450 family 2 subfamily D member 6 (gene/pseudogene))
- CYP3A4 (cytochrome P450 family 3 subfamily A member 4)
- CYP3A7 (cytochrome P450 family 3 subfamily A member 7)
- GRIN1 (glutamate ionotropic receptor NMDA type subunit 1)
- GRIN2A (glutamate ionotropic receptor NMDA type subunit 2A)
- GRIN3A (glutamate ionotropic receptor NMDA type subunit 3A)
- OPRM1 (opioid receptor mu 1)
